microRNA set: TICAM2
Species: Homo sapiens
Database: miEAA, miRTarBase mature

microRNAs (5):
hsa-miR-21-5p hsa-miR-30a-5p hsa-miR-215-5p hsa-miR-192-5p hsa-miR-155-5p
